Organism: Danio rerio
Source: Alliance of Genome Resources disease annotations
Evidence codes: IEA electronic annotation

Associated genes (8):
- abcb4 (ATP binding cassette subfamily B member 4): implicated via orthology, IEA based on ABCB1 (Hsa)
- ache (acetylcholinesterase (Yt blood group)): implicated via orthology, IEA based on ACHE (Hsa)
- chrm5a (cholinergic receptor, muscarinic 5a): implicated via orthology, IEA based on CHRM5 (Hsa)
- chrm5b (cholinergic receptor, muscarinic 5b): implicated via orthology, IEA based on CHRM5 (Hsa)
- comta (catechol-O-methyltransferase a): implicated via orthology, IEA based on COMT (Hsa)
- comtb (catechol-O-methyltransferase b): implicated via orthology, IEA based on COMT (Hsa)
- hcrt (hypocretin neuropeptide precursor): marker via orthology, IEA based on HCRT (Hsa)
- nrg1 (neuregulin 1): implicated via orthology, IEA based on NRG1 (Hsa)

Disease: cannabis dependence
A drug dependence that involves the continued use of cannabis despite problems related to use of the substance.
Identifier: DOID:1849
Synonyms: marijuana dependence
Parent terms: is a hallucinogen dependence
